Organism: Homo sapiens
Source: miEAA, miRPathDB Reactome mature

microRNAs (43):
hsa-let-7a-5p hsa-miR-100-5p hsa-miR-1238-5p hsa-miR-1276 hsa-miR-1293 hsa-miR-138-5p hsa-miR-146a-3p hsa-miR-17-3p hsa-miR-196b-5p hsa-miR-200b-3p hsa-miR-219a-1-3p hsa-miR-27a-3p hsa-miR-296-3p hsa-miR-3118 hsa-miR-34a-5p hsa-miR-363-5p hsa-miR-3940-5p hsa-miR-429 hsa-miR-4483 hsa-miR-4507 hsa-miR-4758-5p hsa-miR-4766-5p hsa-miR-5004-3p hsa-miR-5693 hsa-miR-571
hsa-miR-574-3p hsa-miR-615-3p hsa-miR-629-5p hsa-miR-652-3p hsa-miR-6745 hsa-miR-6748-5p hsa-miR-6756-5p hsa-miR-6759-5p hsa-miR-6766-5p hsa-miR-6793-5p hsa-miR-6802-5p hsa-miR-6822-3p hsa-miR-6839-3p hsa-miR-744-5p hsa-miR-760 hsa-miR-8057 hsa-miR-934 hsa-miR-98-5p

microRNA set: Activation of anterior HOX genes in hindbrain development during early embryogenesis
